Compound: QM31
Species: Homo sapiens
Database: Probes & Drugs

Targets (4):
- APAF1 (apoptotic peptidase activating factor 1): cellular pActivity 4.78
- CASP9 (caspase 9): cellular pActivity 4.78
- CASP3 (caspase 3): cellular pActivity 4.78
- CYCS (cytochrome c, somatic): cellular pActivity 4.78
